Organism: Homo sapiens
Source: miEAA, RNALocate precursor

microRNAs (239):
hsa-let-7a-1, hsa-let-7a-2, hsa-let-7a-3, hsa-let-7f-1, hsa-let-7f-2, hsa-mir-100, hsa-mir-101-1, hsa-mir-101-2, hsa-mir-103a-1, hsa-mir-103a-2, hsa-mir-103b-1, hsa-mir-103b-2, hsa-mir-106a, hsa-mir-106b, hsa-mir-10a, hsa-mir-10b, hsa-mir-1178, hsa-mir-1180, hsa-mir-1184-1, hsa-mir-1202, hsa-mir-1207, hsa-mir-1224, hsa-mir-1225, hsa-mir-1226, hsa-mir-1228,
hsa-mir-1229, hsa-mir-1231, hsa-mir-1246, hsa-mir-125a, hsa-mir-125b-1, hsa-mir-125b-2, hsa-mir-126, hsa-mir-1268a, hsa-mir-127, hsa-mir-1275, hsa-mir-1279, hsa-mir-128-2, hsa-mir-1281, hsa-mir-1282, hsa-mir-1284, hsa-mir-1290, hsa-mir-1296, hsa-mir-1301, hsa-mir-1307, hsa-mir-130a, hsa-mir-130b, hsa-mir-1323, hsa-mir-135a-1, hsa-mir-135a-2, hsa-mir-136,
hsa-mir-138-1, hsa-mir-138-2, hsa-mir-140, hsa-mir-142, hsa-mir-143, hsa-mir-144, hsa-mir-146a, hsa-mir-146b, hsa-mir-148a, hsa-mir-149, hsa-mir-151a, hsa-mir-152, hsa-mir-155, hsa-mir-15a, hsa-mir-15b, hsa-mir-16-1, hsa-mir-16-2, hsa-mir-17, hsa-mir-181a-1, hsa-mir-181a-2, hsa-mir-181b-1, hsa-mir-181b-2, hsa-mir-182, hsa-mir-185, hsa-mir-186,
hsa-mir-18a, hsa-mir-18b, hsa-mir-191, hsa-mir-193a, hsa-mir-193b, hsa-mir-196a-1, hsa-mir-196a-2, hsa-mir-197, hsa-mir-199b, hsa-mir-19b-1, hsa-mir-19b-2, hsa-mir-200b, hsa-mir-203a, hsa-mir-204, hsa-mir-205, hsa-mir-208a, hsa-mir-20a, hsa-mir-20b, hsa-mir-21, hsa-mir-210, hsa-mir-211, hsa-mir-212, hsa-mir-214, hsa-mir-218-1, hsa-mir-218-2,
hsa-mir-22, hsa-mir-221, hsa-mir-222, hsa-mir-223, hsa-mir-23a, hsa-mir-23b, hsa-mir-24-2, hsa-mir-25, hsa-mir-26a-1, hsa-mir-26b, hsa-mir-27a, hsa-mir-27b, hsa-mir-28, hsa-mir-297, hsa-mir-299, hsa-mir-29a, hsa-mir-29c, hsa-mir-302a, hsa-mir-302e, hsa-mir-302f, hsa-mir-30a, hsa-mir-30b, hsa-mir-30c-1, hsa-mir-30c-2, hsa-mir-30d,
hsa-mir-30e, hsa-mir-31, hsa-mir-3160-1, hsa-mir-320c-1, hsa-mir-320c-2, hsa-mir-320d-1, hsa-mir-320d-2, hsa-mir-324, hsa-mir-330, hsa-mir-337, hsa-mir-340, hsa-mir-345, hsa-mir-34a, hsa-mir-34b, hsa-mir-34c, hsa-mir-3665, hsa-mir-373, hsa-mir-376a-1, hsa-mir-376a-2, hsa-mir-378a, hsa-mir-379, hsa-mir-3960, hsa-mir-411, hsa-mir-412, hsa-mir-422a,
hsa-mir-423, hsa-mir-424, hsa-mir-425, hsa-mir-429, hsa-mir-431, hsa-mir-432, hsa-mir-433, hsa-mir-4449, hsa-mir-451a, hsa-mir-451b, hsa-mir-452, hsa-mir-483, hsa-mir-484, hsa-mir-485, hsa-mir-486-1, hsa-mir-494, hsa-mir-498, hsa-mir-499a, hsa-mir-500a, hsa-mir-502, hsa-mir-509-1, hsa-mir-509-2, hsa-mir-509-3, hsa-mir-512-1, hsa-mir-512-2,
hsa-mir-516b-1, hsa-mir-516b-2, hsa-mir-518d, hsa-mir-519b, hsa-mir-523, hsa-mir-532, hsa-mir-548d-1, hsa-mir-548d-2, hsa-mir-550a-1, hsa-mir-550a-2, hsa-mir-551a, hsa-mir-574, hsa-mir-575, hsa-mir-584, hsa-mir-589, hsa-mir-597, hsa-mir-598, hsa-mir-601, hsa-mir-603, hsa-mir-605, hsa-mir-613, hsa-mir-614, hsa-mir-620, hsa-mir-629, hsa-mir-631,
hsa-mir-638, hsa-mir-640, hsa-mir-646, hsa-mir-647, hsa-mir-652, hsa-mir-654, hsa-mir-657, hsa-mir-658, hsa-mir-660, hsa-mir-663a, hsa-mir-665, hsa-mir-668, hsa-mir-671, hsa-mir-675, hsa-mir-7-1, hsa-mir-7-2, hsa-mir-7-3, hsa-mir-744, hsa-mir-758, hsa-mir-770, hsa-mir-874, hsa-mir-877, hsa-mir-885, hsa-mir-892b, hsa-mir-9-1,
hsa-mir-9-2, hsa-mir-9-3, hsa-mir-920, hsa-mir-92a-1, hsa-mir-92a-2, hsa-mir-92b, hsa-mir-93, hsa-mir-935, hsa-mir-936, hsa-mir-937, hsa-mir-939, hsa-mir-940, hsa-mir-98, hsa-mir-99a

microRNA set: Exosome
